GO term: nucleocytoplasmic transport
Species: Aspergillus nidulans FGSC A4
Database: Gene Ontology annotations
Description: The directed movement of molecules between the nucleus and the cytoplasm.
Identifier: GO:0006913
Parent terms: is a nuclear transport
Child terms with annotated genes: nuclear export (62); import into nucleus (40)
Aspect: biological process
Evidence codes: IBA biological aspect of ancestor; IEA electronic annotation

Genes annotated directly (1):
- ANIA_02431 (protein nup49): involved in, IBA; IEA

Genes annotated directly: involved in, IEA (10):
ANIA_00084, ANIA_06738, ANIA_05536, ANIA_10002, ANIA_05482, ANIA_06143, ntf2, ANIA_01238, ANIA_05627, ANIA_03864

Further genes annotated to more specific terms (75):
- ANIA_00843 (40S ribosomal protein uS7)
- ANIA_06142 (nuclear cap-binding protein subunit CBC2)
- sec13 (GTPase-activating protein SEC13)
- ANIA_07481 (Iwr1 domain-containing protein)
- ANIA_06734 (nuclear import receptor MTR10)
- ANIA_05865 (putative GTPase NOG1)
- ANIA_02263 (ribosome biogenesis GTPase LSG1)
- ANIA_10754 (ATP-dependent 3'-5' DNA helicase)
- ANIA_04862 (GTPase-activating protein RNA1)
- ANIA_00844 (SDA1 family protein)
- kapA (karyopherin alpha)
- ANIA_06912 (Alb1 domain-containing protein)
- hulA
- ANIA_06006 (karyopherin kapD)
- ANIA_01215 (RNA-binding GTPase)
- ANIA_11123 (uncharacterized protein)
- ANIA_06507 (NCBP1 family protein)
- ANIA_06591 (importin-alpha export receptor)
- ANIA_07143 (putative ribosome associated DnaJ chaperone Zuotin)
- ANIA_04499 (protein nsp1)
- ANIA_01666 (putative GTPase NOG2)
- ANIA_02164 (putative importin beta-5 subunit)
- ANIA_01223 (putative signal sequence-binding GTPase GPN3)
- sub2
- ANIA_02120 (karyopherin kapJ)
- ANIA_02737 (mRNA export factor mexA)
- ANIA_01157 (protein gle1)
- nop9 (RNA-binding RNA processing protein NOP9)
- ANIA_10112 (nucleoporin)
- ANIA_01326 (COPI-interacting protein CEX1)
- ANIA_03012 (karyopherin MSN5)
- ANIA_07731 (protein kapN)
- ANIA_01711 (ribosome-binding protein NMD3)
- nap1 (histone chaperone NAP1)
- nic96 (linker nucleoporin NIC96)
- ANIA_07726 (protein sac3)
- ANIA_01245 (proteasome regulatory particle lid subunit SEM1)
- ANIA_10034 (OPI10 family protein)
- spt6 (chromatin-remodeling histone chaperone SPT6)
- ANIA_06175 (uncharacterized protein)
- ANIA_06902 (ribosome assembly factor MRT4)
- ANIA_09398 (snoRNA-binding rRNA-processing protein ENP1)
- ANIA_05499 (protein mlp1)
- ANIA_02238 (putative DnaJ domain protein Psi)
- ANIA_07013 (THO complex subunit THO1/HPR1)
- ANIA_00926 (karyopherin-beta family protein kapC)
- ANIA_06915 (bifunctional C97 family peptidase/thioredoxin family protein)
- ANIA_01190 (protein nup84)
- pbsA
- ANIA_02086 (FG-nucleoporin NUP159)
- iws1
- ANIA_09509 (SAP domain-containing protein)
- ANIA_02262 (ribosome biogenesis protein LTV1)
- sonA (protein sonA)
- ANIA_05717 (nuclear import receptor PSE1)
- ANIA_06651 (putative mRNA-nucleus export ATPase (Elf1))
- ANIA_02438 (GTPase GPN2)
- ANIA_01064 (protein nup57)
- ANIA_03651 (WD repeat-containing protein)
- ANIA_03454 (protein pom152)
- ANIA_03413 (40S ribosomal protein uS5)
- ANIA_04053 (protein kapH)
- ANIA_01401 (exportin CRM1)
- ANIA_02210 (ATP-binding cassette family ATPase ARB1)
- ANIA_04087 (ribosomal 40S subunit protein S3)
- ANIA_02226 (putative THO complex component (Rlr1))
- los1
- ANIA_02731 (type I HSP40 co-chaperone YDJ1)
- ANIA_04293 (protein nup133)
- ANIA_05789 (18S rRNA methyltransferase BUD23)
- dbp5 (ATP-dependent RNA helicase DBP5)
- tif6
- ANIA_00906 (karyopherin beta)
- ANIA_09109 (protein nup85)
- ANIA_00806 (WD repeat protein)
